# damaged DNA binding

Organism: Danio rerio
Source: Gene Ontology annotations
Aspect: molecular function
Evidence codes: IBA biological aspect of ancestor; IDA direct assay; IEA electronic annotation; ISS sequence or structural similarity

Binding to damaged DNA.

Genes annotated directly (4):
- cry-dash (cryptochrome DASH): enables, IDA PMID:15147276; IBA
- ddb2 (damage specific DNA binding protein 2): contributes to, IBA | enables, IEA
- parp1 (poly (ADP-ribose) polymerase 1): enables, ISS
- rpa1 (replication protein A1): enables, ISS; IBA

Genes annotated directly: enables, IBA (7):
- nbn (nibrin)
- dclre1c (DNA cross-link repair 1C, PSO2 homolog (S. cerevisiae))
- si:dkey-119f1.1 (si:dkey-119f1.1)
- rbbp8nl (RBBP8 N-terminal like)
- rbbp8 (retinoblastoma binding protein 8)
- dclre1a (DNA cross-link repair 1A (PSO2 homolog, S. cerevisiae))
- dclre1b (DNA cross-link repair 1B)

Genes annotated directly: enables, IEA (11):
- neil3 (nei-like DNA glycosylase 3)
- ogg1 (8-oxoguanine DNA glycosylase)
- polh (polymerase (DNA directed), eta)
- polk (polymerase (DNA directed) kappa)
- rad23ab (RAD23 homolog A, nucleotide excision repair protein b)
- rad23b (RAD23 homolog B, nucleotide excision repair protein)
- rev1 (REV1 DNA directed polymerase)
- xpc (xeroderma pigmentosum, complementation group C)
- xrcc1 (X-ray repair complementing 1)
- xrcc5 (X-ray repair complementing 5)
- xrcc6 (X-ray repair cross complementing 6)

Further genes annotated to more specific terms (2):
apex1, aptx

Identifier: GO:0003684
Parent terms: is a DNA binding
Child terms with annotated genes: DNA-(abasic site) binding (1); single-strand break-containing DNA binding (1)
